Organism: Mus musculus (genes given as human orthologs)
Source: Harmonizome dataset Allen Brain Atlas Adult Mouse Brain Tissue Gene Expression Profiles
Set type: tissue
Association: gene-tissue associations by differential expression of gene across tissues
Measurement: gene expression by in situ hybridization

High expression (695):
OR1J1, ZFYVE16, SPIN4, POLE, DRC1, ANG, ADAMTS3, BMP4, TMIGD1, ANKRD44, VAMP4, GRIN2D, ADGRV1, ZBTB11, PKP1, MROH6, SUCLG2, ADH4, MED11, FSIP1, AGTRAP, LRR1, ALG14, GMNC, RASSF1,
POFUT1, DMBX1, NRG3, PHLPP2, NIF3L1, YWHAG, OR2B11, MSL3, CREBZF, DRC3, ZNF467, CCDC78, RSAD2, HVCN1, USH2A, VPS18, CD83, TM4SF1, GSPT2, SPMAP1, CA3, CFAP141, KIF27, ACTN2, PADI4,
HAAO, HCRTR2, C4orf46, ZBBX, TST, SPPL2C, GOT1L1, SLC22A17, YARS2, GPR156, ZNF639, PPP1R3D, UBAP2, NRIP2, TUBGCP3, CLNK, CDHR4, TEX47, JADE3, PDXK, FOXJ1, COL4A2, CTH, RFX7, WDR77,
VWA3A, CRELD2, NUDT11, PRDX6, LEFTY2, HLTF, ZNF23, GPALPP1, RPL13, CDC23, KCNK15, UCN, PPM1A, DRC9, ACP7, SLC22A23, CAPN13, CSTF2, CMA1, COL15A1, DOK2, SMARCA5, UGDH, ITGA2B, HSD17B1,
TMEM126A, MORC3, DEF8, ARHGAP19, B3GNT1, CIMIP5, SLC15A4, ODAD2, FXYD3, TMEM216, ARRDC3, SPP2, DNAI2, MIA, CLCN7, CASKIN1, SLC24A4, PPP2R3A, RPL27A, FAM13C, CD69, FEZ2, PTCHD1, TRMT13, AMTN,
SEMA6C, CHCHD1, C8orf82, AGRN, DOC2A, TEKT4, PRKX, ACTL7B, AMBN, TAPT1, PITHD1, DNAH6, TAF4B, TSPAN6, CD109, ANKUB1, ATG2B, ZNF780A, RNASE10, RHBDL2, NPAS1, ULBP1, HEXIM2, PKD2L2, VMO1,
MAP2K3, MUSK, ASAH1, TTC16, CHEK2, SMAP2, DNAI3, PDIA2, TERF2, SPACA9, HARBI1, DNAI1, LIN28A, OBI1, FAM3C, NKAIN3, ASL, PBK, COMTD1, AGXT2, RAB9A, KLHL41, NFATC3, BPIFA3, CABYR,
NR2C2, RWDD3, CFAP65, RTL8B, OPALIN, MARCHF3, GEM, IFIT1, GREM2, EPHX3, RDH10, MBOAT7, VN1R4, SLC13A2, TTC7A, TPPP, SRP72, ROPN1L, ASCC3, LRRC43, CCDC60, TRIM21, VAX2, SLC25A43, NANOG,
ZNF773, USP40, MAGEB5, IGSF8, GABPB2, LAMP3, ZNF558, ZWINT, RTRAF, DKK2, CDC7, USP19, ANKS3, UGT2A2, FLYWCH1, C14orf93, TSKU, PLAAT1, KLK12, RBPMS2, PPY, TBCD, SNX3, PAX3, SH3GL3,
ERI1, MKRN1, SHCBP1, ZBTB39, VWA5B2, FARSB, CNTRL, PPP1R27, UBE2J1, CRAT, COL11A2, SLC25A18, EDDM3B, MAPK8IP3, GPC5, IQCF1, DCTN4, OR6B1, TBC1D21, PLEKHB2, SLC8A3, OPRL1, TMPO, GYS2, SUCO,
H2AC15, IDUA, NOS2, OR11H6, ZBTB2, CR1L, CCSER1, CCDC187, KDELR2, NIPAL3, CFAP20DC, VAMP2, AGGF1, MTRFR, DOP1B, MAP1S, ARPC1B, SACK1B, ARHGEF15, ABCB10, DGAT1, SRSF1, KIF20A, SNX30, NME5,
AHCTF1, TRIP11, LRATD2, SRD5A3, TM2D3, SYK, GPR35, LRFN3, HMCN1, TBPL2, WDR54, KMT2E, EBPL, LIPK, FRMD4A, CD207, RAG2, TMX4, ZNF175, ZP2, PLAC8L1, COL16A1, PDE6B, C20orf96, MAU2,
TMTC4, ARRB2, SPAG8, NMRAL1, MUM1, SQLE, CD36, PPP1R3A, ATE1, ZNF354B, SERPINB8, MAD1L1, PSD4, TTLL9, CTPS1, ALDH4A1, TAAR5, CLEC1B, DGKQ, NR0B1, SF3A3, PLOD1, PLXNB3, CAPN7, TMEM61,
GPKOW, CFAP97, NSUN4, ADAMTS16, RAB11A, SPAG4, SLC35F2, ATAD3A, SGPL1, ERCC8, NAP1L5, OR6N1, NTN3, MGAM, OPN1LW, DNAJC17, FAM149A, THOC5, TRIM6-TRIM34, OR2AG1, CYSLTR2, LRRC47, PIM2, MCOLN1, AXDND1,
LOC730159, ARID4B, MED21, SPINDOC, NAP1L3, DCAF11, MASTL, OR10Q1, NBAS, MYO15A, CLDN7, CNDP1, BCL10, SLC2A2, GABPB1, STK3, PIERCE1, GALNT7, GBP7, ALDOB, PHIP, TRPA1, NUP133, SRI, GON4L,
FERMT2, ERICH3, AP3M1, NT5E, ARHGAP30, KLF2, SCG5, TBKBP1, PCNX3, VPS52, CFAP57, CECR2, TMEM229A, THAP4, PAPOLB, HDAC11, TRIM10, GPR179, SMYD3, SCRIB, ATP2B3, ANAPC5, GZMK, CATSPERG, TNFSF13,
BICD2, CIB2, GP1BB, ZMYM2, GALNT6, MRPL4, MID2, ZNF606, CDHR2, TACR2, MINAR2, DUSP11, KRT12, AGBL3, EDC4, ZNF91, COL4A6, EEF2KMT, AGO3, PSTPIP2, CSF1, SLX4IP, RTKN, ARFGEF2, CR2,
SMCO1, AKAP14, EIF4E3, C2orf81, MYCBP2, LRFN5, CRB2, PPT2, CFAP52, PRSS21, NSUN3, ALDOC, ICMT, TPPP2, PRDM2, ANKRD52, SRFBP1, TCEANC, AIDA, GJB3, NEUROG1, KISS1R, FAM120B, TMEM222, PRR18,
MRPS24, KCNK9, SLC35E3, GRAP, HSPA5, WWP2, MED1, CLEC5A, POC1B, DUS2, ETV4, SMC4, ZSCAN26, OGFOD1, FAM229B, MAB21L1, LCN9, ASB5, DNAJC4, AMN1, STC2, COLEC10, FZD10, PAFAH1B3, TINAGL1,
ARMCX1, CHAF1B, SACK1D, SDSL, SMC1B, DYNC2LI1, RAB31, ZNF692, ANKRD39, PRODH2, TERB2, EPHB3, TMEM39A, SERINC4, SYN3, EMP1, PHF7, KLHL1, ADCY7, EVA1B, SETX, FFAR3, ASNSD1, ZFP28, PCDHGB6,
BPI, CSTB, DAND5, CYSLTR1, EPGN, LTAP1, POU4F1, OSBPL2, SAPCD2, KIFC2, RENBP, IFT122, ZFP57, CPA4, IFT81, ZAP70, STARD10, BFSP1, TXNDC17, DNAJB9, RDX, AXIN2, NRROS, IRAK3, AGL,
MSX1, AKNAD1, MTX2, GSK3B, RNF38, FBXO28, ISCU, DUSP10, AMD1, LZTFL1, PPM1N, PRRT4, DCTN1, IFITM3, UNC80, FAM216A, GIMAP4, DOHH, RLN3, MR1, L3MBTL4, PRIM1, ONECUT1, DRC5, EMP2,
COX19, EXOC3L4, ONECUT2, WDR48, BACE1, MTNAP1, CHFR, ATRIP, IK, DDX47, JPT2, ZNF879, BLOC1S2, GSDME, DNAJC27, ZSWIM5, HSD17B6, NUPR2, TM4SF20, TNNI1, PAWR, GPR171, SEPTIN3, AFDN, HMBS,
LTBP3, MEIG1, URM1, BMF, QPCTL, RPGR, NOL7, TMEM273, GDPD3, KRT36, AP3B1, HSPH1, SMAD5, KDM4D, PSTPIP1, NDC1, DDX42, SLC34A3, CERS2, CYC1, RCSD1, FBXO10, C4orf17, PLB1, LAX1,
XPOT, PFDN5, PIK3C2B, TPGS2, MRM2, CEP112, ADAM2, DDX3X, TRIM66, LRIT2, IFTAP, CCDC121, FOXJ2, EBF1, MTHFD1, MAPK1IP1L, TCEAL6, SEBOX, ADGRG1, C1D, BIRC2, C11orf65, ASCC1, SS18, ZBTB7B,
C4orf50, ICA1L, TRERF1, FADS2, CASTOR2, MRPL13, NCR1, ERICH6B, MORF4L1, NECAP1, RAD23B, TRAF4, ACSM4, SPAG6, PCDHA3, GRK2, SYNJ1, GK, NECAP2, LTA4H, TTC34, ESRRB, PUS3, TMEM170A, POPDC3,
NAALADL2, VKORC1L1, ACACA, TMX1, DMAC2L, KIF24, PARD3, TAS2R10, CNMD, MCM3, CACHD1, PYGB, CRADD, SCARF1, GTPBP1, SLC7A11, BMPR1B, PSME1, LSM10, FXYD6, CHRDL1, ZNF407, GDPD4, SYN2, TRA2B,
STAT6, EFCAB7, SNTB1, CEBPA, UBL4B, INKA1, MVK, EIF2B3, CLPTM1, DSG4, BABAM1, PDCD1LG2, CFAP100, PMVK, GPR142, DLGAP5, ITGAD, OLIG1, MPZL1, DPAGT1

Low expression (554):
FOXO1, CIP2A, KCNV1, B4GALT2, PRR16, HBP1, FNDC3B, LRRC58, STX2, RBM44, MYL2, ELOVL3, MYO5C, HPSE, REEP6, PSMD10, ACE2, SLC35G1, SORCS2, SOX30, IL24, FCMR, GSTM4, ATP23, THAP7,
QPCT, TAL2, MRC2, C8orf33, HYAL3, DDN, THYN1, NIPA2, ANKLE1, SH3BGRL, DHX40, XKR4, MANBAL, GGT6, HOXB5, LIN54, TRH, KRT24, IFNA4, ZC3H18, LUM, PRDX4, DPP7, TBCK, EIF1AD,
PEBP4, SSMEM1, PARP14, AFM, CORO1A, GGH, LHX6, LYG1, CALU, S100A5, FST, FLJ22184, XKR7, IL17RD, REM2, ADAD2, TSPEAR, GATA4, BAIAP2L1, RPL37, PRSS22, BCL7C, MCEE, TGM1, NLRX1,
NINL, SLC3A1, EVPL, CNDP2, PDIA5, QRICH1, IER5, NMI, SASH3, UBA7, ITIH1, MRPL38, POLR2G, LAMA5, PPFIA2, RAB40B, PROZ, GINS3, GCC2, WDR76, ITGB3BP, LY86, CCDC42, S100A14, CST9L,
OTOP1, FAIM, CDKL3, DMRT2, POP5, CYP4A11, STK26, CISD3, ROR2, PRKD3, PARD3B, ZNF770, SP8, SCP2, TLR5, MLEC, SEH1L, RAB38, SACK1C, EVC2, TCIM, SEC14L3, CD28, OVOS2P, HABP2,
TM2D2, OAS1, KLHL12, ITIH4, FOXR2, STRA6, GCGR, PROCR, ITIH2, MOB1B, VSX1, B3GALT2, TTC13, ESRP1, MYOZ1, MALSU1, KRT23, METTL14, DENND4C, CFAP119, SFTPA1, C2CD4A, TSPAN31, CAV2, HTR3B,
ALPL, TRIM54, ANGPTL2, ZNF469, CASS4, HMGCLL1, RPAIN, OR52J3, FBXL8, HOXC5, TIAM2, SP6, CD226, RADX, ZNF148, THRSP, SETD7, BDKRB2, DEF6, BRPF1, FPR2, FOXK1, GASK1B, FURIN, BMPR1A,
C11orf24, TMEM88, KANSL1L, CA5B, HEPH, SPTLC3, LCP2, OTOL1, ECM2, ZFYVE26, NXNL1, GLRX2, SLC16A12, CXCR3, PTGR1, MIER2, WRN, SLC15A2, FAP, SHBG, CNTF, GDNF, MYL1, FABP4, PSMD8,
SLC30A10, HENMT1, BRIX1, TAB2, LEFTY1, LOC100129520, MS4A1, HIVEP3, GSTM5, LPO, SENP1, BET1L, LIPI, CCL22, EGLN2, FGFBP3, MMP2, CLDN8, PFDN1, SON, UCK2, MAB21L4, SPMIP5, AK9, MFAP4,
GCM2, CPLX4, CHST6, GUCA1B, SOST, SYNRG, RAB2B, TM4SF4, CCL20, ADGRA3, GIT1, RDM1, RPTN, ATF6, ZDHHC18, MED23, TNS4, NUTF2, PLA2G10, TSLIG3A, FBP1, RBM26, FOXR1, MYBPC2, HOGA1,
ARPP19, H3C8, FAAP24, ADAMTS8, MSTN, BRD10, PRR5, PRKCG, LOC390937, LUC7L, RASGRP4, UHRF2, YBX1, PSPN, SORBS2, CDH26, CXCR5, GCM1, MTPN, CDKN2AIP, PODN, CCDC166, NCOA2, GPR34, TRIM47,
RBP1, MIDN, ZNF446, H2AZ2, PTPRR, ACKR4, GALNT18, OLFM1, KLC3, UNC5C, C9orf152, NPL, CCDC38, CDC37, TRIML1, POLR3GL, CCL21, MAN2A2, UGT2B10, LPIN3, CEP295, TUSC2, UTS2B, MED13L, STARD8,
AUTS2, NOL11, SCGB1A1, ITPRIPL1, MAPK4, GBA2, LCMT2, SAXO4, MGST2, IRF4, RTL3, ENDOV, IPMK, CCPG1, NLRP10, INSM1, SERPINA6, PRX, VSIG1, MFAP1, XAF1, DVL2, YJU2B, WDR62, PKP2,
RASL11B, GTF2F2, GPN2, NABP2, SERPINE1, LOC646862, ACTR2, TPK1, SLC36A3, SSC4D, RAI2, TMEM140, SF3B5, SPATA19, SLC22A25, CFAP70, ACTRT2, LVRN, CCDC122, ZDHHC19, VNN1, GIP, ARHGEF18, MYH4, GAPDHS,
DIRAS2, AMFR, LKAAEAR1, NXNL2, LPAR4, TIPE2, PRKCSH, ITK, BRS3, STX19, MFSD8, SELENOK, KRT31, C5orf47, LMCD1, BTBD3, SHB, LCN12, C17orf58, RAMP3, SMARCAD1, RGR, THOP1, TBX4, SCMH1,
NIFK, MSI1, TRIM27, F2, COP1, CD22, ZBTB35, FTSJ1, HAO1, ABCA6, BABAM2, BLM, KIF17, ASGR2, FETUB, DHDH, FRG1, TOR1A, CCDC70, INF2, BRD2, MUC13, CNKSR2, CASP3, INPP5D,
SIGLEC10, NAT10, MYADM, XDH, STARD6, LOC728763, FDXR, C16orf86, MATN1, SLC25A45, INTS6L, RCOR1, FHL2, RAB39A, EDARADD, PPP1R14B, OC90, YOD1, LCN10, VCPIP1, RUNDC1, CCDC106, CFAP298, KIF11, CIMIP2B,
EHD2, ADRA2A, IFNGR2, UBE2Q1, NOL8, FAM171A2, OR5A1, GPR39, USH1C, UGT2A3, GRPEL2, GFM2, ACSM3, PDHB, SLC26A9, THEM5, MAPKAP1, ROMO1, ZC3H12B, RBM20, CPLANE2, CCDC8, GID8, CETN1, A3GALT2,
ZP1, ST6GALNAC6, C12orf56, COL20A1, ANKRD45, IGF2BP3, PCDHGC5, CLDN22, MTMR9, RRP36, CSNK1A1, TMEM253, BCL2L11, METTL23, KLB, DTX3L, CRYGB, GPR152, URB2, LCLAT1, CHD4, PPP1R3G, CPXM2, MIEN1, BLVRB,
RTTN, RPL18A, GFUS, RALY, SLK, DDAH2, TEX12, CCR1, SF3B3, CENPL, FKRP, SPON2, PDE6H, CD4, CLEC12B, KNG1, YRDC, TTC36, ADRB2, NASP, CRTC2, RDH14, SPTLC1, C19orf25, OTULINL,
CFD, GPR88, HMGCL, WWC1, SIL1, HAS1, VPS45, TAF2, CDC42BPA, LMX1A, RNF126, ZC3HC1, TAS2R39, PFN4, ZCCHC8, KIF9, NSMCE1, CPXCR1, XCR1, TNFSF12, OSBPL10, BCL6B, TLR6, PPP1R9B, CYP2U1,
CEP152, CLDN17, TMEM52B, RGS12, NLRP4, SNTA1, DCUN1D3, ESR2, ZNF48, AHR, TNFRSF8, ADORA1, DIPK2A, TRPC6, STK38L, ADORA2B, ETFDH, VIPAS39, FKBP14, PLSCR1, NAB2, DIO3, CRY1, MUTYH, HIF1AN,
CLEC16A, FBXW9, TNNI3K, SLC7A8

Gene set: periventricular stratum of CoPV
